Gene list: granzyme
Organism: Homo sapiens
Source: Harmonizome dataset GeneRIF Biological Term Annotations
Set type: biological term
Association: gene-biological term associations from literature-supported statements describing functions of genes
Measurement: association by literature curation

Genes (68):
- AHR (aryl hydrocarbon receptor)
- APEX1 (apurinic/apyrimidinic endodeoxyribonuclease 1)
- BGN (biglycan)
- BID (BH3 interacting domain death agonist)
- BIRC5 (baculoviral IAP repeat containing 5)
- CASP3 (caspase 3)
- CASP8 (caspase 8)
- CCL5 (C-C motif chemokine ligand 5)
- CD244 (CD244 molecule)
- CD46 (CD46 molecule)
- CHMP5 (charged multivesicular body protein 5)
- CTLA4 (cytotoxic T-lymphocyte associated protein 4)
- CX3CL1 (C-X3-C motif chemokine ligand 1)
- CX3CR1 (C-X3-C motif chemokine receptor 1)
- CXCL8 (C-X-C motif chemokine ligand 8)
- DCN (decorin)
- DNM1 (dynamin 1)
- EOMES (eomesodermin)
- F2R (coagulation factor II thrombin receptor)
- FADD (Fas associated via death domain)
- FOXP3 (forkhead box P3)
- FUT4 (fucosyltransferase 4)
- GNLY (granulysin)
- GZMA (granzyme A)
- GZMB (granzyme B)
- GZMH (granzyme H)
- GZMK (granzyme K)
- GZMM (granzyme M)
- HDAC3 (histone deacetylase 3)
- HLA-G (major histocompatibility complex, class I, G)
- HMGB2 (high mobility group box 2)
- IDO1 (indoleamine 2,3-dioxygenase 1)
- IFNG (interferon gamma)
- IL10 (interleukin 10)
- IL15 (interleukin 15)
- IL21 (interleukin 21)
- IL27 (interleukin 27)
- KCNA3 (potassium voltage-gated channel subfamily A member 3)
- KLRC1 (killer cell lectin like receptor C1)
- KLRD1 (killer cell lectin like receptor D1)
- MBP (myelin basic protein)
- MIF (macrophage migration inhibitory factor)
- NPM1 (nucleophosmin 1)
- PRF1 (perforin 1)
- ROCK2 (Rho associated coiled-coil containing protein kinase 2)
- RPL29 (ribosomal protein L29)
- SCFV (single-chain Fv fragment)
- SERPINB9 (serpin family B member 9)
- SET (SET nuclear proto-oncogene)
- SRGN (serglycin)
- SSB (small RNA binding exonuclease protection factor La)
- ST13 (ST13 Hsp70 interacting protein)
- TALDO1 (transaldolase 1)
- TGFB1 (transforming growth factor beta 1)
- TGFBR3 (transforming growth factor beta receptor 3)
- TIA1 (TIA1 cytotoxic granule associated RNA binding protein)
- TNF (tumor necrosis factor)
- TNFRSF8 (TNF receptor superfamily member 8)
- TP53 (tumor protein p53)
- TRD (T cell receptor delta locus)
- TREX1 (three prime repair exonuclease 1)
- TRG (T cell receptor gamma locus)
- VAMP7 (vesicle associated membrane protein 7)
- VDR (vitamin D receptor)
- VEGFA (vascular endothelial growth factor A)
- VTN (vitronectin)
- XIAP (X-linked inhibitor of apoptosis)
- XRCC6 (X-ray repair cross complementing 6)
